positive regulation of endothelial cell-matrix adhesion via fibronectin (GO:1904906)
Mus musculus, miEAA, GO Annotations indirect mature

microRNAs (8):
- mmu-miR-124-5p
- mmu-miR-124-3p
- mmu-miR-136-5p
- mmu-miR-466q
- mmu-miR-5126
- mmu-miR-181a-5p
- mmu-miR-19b-3p
- mmu-miR-541-5p
